Gene set: BL2262 (DOCK9)
Species: Homo sapiens
Database: Harmonizome dataset NURSA Protein Complexes
Set type: protein complex
Association: protein-protein complex associations by identification of protein in complex recovered using IP-MS
Measurement: protein complex by immuno-precipitation followed by mass spectrometry

Genes (244):
ABCF1, ACTB, ACTC1, ACTG1, ACTG2, ALDH3B1, ALYREF, AMY1B, ANXA2, ATXN1, ATXN1L, BRIX1, C17orf75, CAPZB, CCP110, CCT4, CDC5L, CDK5RAP2, CDK9, CEP170, CEP97, CHAMP1, CIC, CKAP5, CLASP1,
CLASP2, CSTA, DCD, DDB1, DDX19A, DDX23, DDX46, DDX52, DHX9, DIDO1, DLST, DNM2, DOCK11, DOCK7, DOCK9, DSP, EEF1A1, EEF1A2, EFTUD2, EIF2S1, EIF3H, EIF4A1, EIF4A2, EIF4A3, EIF4G1,
EIF4G3, ELOA, EML3, EPRS1, EPS15, EXOSC10, EXOSC6, EXOSC8, FAM91A1, FEN1, FLNA, FTH1, FYCO1, GLI1, GTF2I, GTF3C1, H1-1, H1-3, H2AC8, H2BC10, HCFC1, HDAC1, HLTF, HMG20B, HNRNPA1,
HNRNPA2B1, HNRNPA3, HNRNPAB, HNRNPD, HNRNPK, HNRNPM, HNRNPR, HNRNPU, HRNR, HSP90AA1, HSP90AB1, HSPA1B, HSPA1L, HSPA2, HSPA5, HSPA6, HSPA8, HSPB1, IGFBP3, ILF2, ILF3, KDM1A, KIF23, KPNA2, KPNB1,
LDHA, LMNA, LOC283440, LRCH1, LUC7L3, MAGED2, MATR3, MDC1, MIA2, MKI67, MLH1, MUC6, MYH4, MYO10, NACA, NAT10, NDRG1, NFX1, NIFK, NISCH, NOLC1, NOM1, NPM1, NSD2, NSMCE3,
NUCLEOLIN, NUMA1, OGDH, PABPC1, PABPC1L, PABPC3, PABPC4, PABPC4L, PARP1, PCBP1, PCBP2, PCNA, PDHB, PDHX, PHF21A, PHF3, PHF6, PHF8, PHGDH, PMS1, POGZ, PRDX1, PRH2, PRKAR2A, PRKDC,
PRPF40A, PRPF6, RABEP2, RABEPK, RACGAP1, RAD51AP1, RAN, RANBP2, RANGAP1, RARS1, RAVER1, RBM15, RBM25, RBM43, RBMX, RBMXL1, RFC1, RFC2, RFC3, RFC4, RFC5, RGPD3, RIF1, RPL10A, RPL19,
RPL4, RPL5, RPL6, RPL7, RPLP0, RPS13, RPS14, RPS2, RPS3, RPS3A, RPS6, RPS8, SART1, SART3, SCAF11, SEC16A, SEPTIN2, SEPTIN7, SEPTIN9, SF3B2, SFPQ, SLTM, SMARCA4, SMARCA5, SMARCC2,
SMCHD1, SNRNP200, SNRPA, SP1, SPECC1L, SQSTM1, SRFBP1, SRP14, SYNCRIP, TANK, TARDBP, TBK1, TBL1XR1, TBL3, TFDP2, TKT, TOP1, TOP2A, TOP2B, TPD52, TPI1, TPR, TRIM21, TRIM28, TUBA1B,
TUBA1C, TUBA3E, TUBA4A, TUBB, TUBB2A, TUBB3, TUBB4B, TUBB6, U2AF1, U2AF2, VIM, WASHC1, WASHC2A, WASHC2C, WIZ, YBX1, YWHAG, ZFR, ZNF833P
